Compounds and their targets, Probes & Drugs
Organism: Homo sapiens

isocarbacyclin: PTGER3 (biochemical pActivity 7.51); PTGER2 (biochemical pActivity 6.0); PTGIR (biochemical pActivity 7.82)
SC-46275: PTGER3 (biochemical pActivity 7.54)
ONO-AG-367: PTGER3 (biochemical pActivity 7.54); PTGFR (biochemical pActivity 7.65)
PD084700: PTGER3 (biochemical pActivity 8.1); PTGER4 (biochemical pActivity 6.21); PTGER2 (biochemical pActivity 6.12)
GR-63799X: PTGER3 (biochemical pActivity 8.1); PTGER4 (biochemical pActivity 6.32)
EP3 antagonist 3: PTGER3 (biochemical pActivity 8.15; cellular pActivity 7.58)
PF-06748962: PTGER3 (biochemical pActivity 8.48)
CHEMBL217941: PTGER3 (biochemical pActivity 9.1); PTGER4 (biochemical pActivity 5.1)
Bimatoprost acid: PTGER3 (cellular pActivity 5.07); PTGFR (agonist; biochemical pActivity 8.7; cellular pActivity 7.92)
PD133076: PTGER3 (cellular pActivity 5.12); PTGER1 (cellular pActivity 6.16); PTGER2 (cellular pActivity 8.42)
MK-2894: PTGER3 (cellular pActivity 5.48); PTGER2 (cellular pActivity 5.23); PTGER4 (antagonist; biochemical pActivity 9.25; cellular pActivity 8.6)
CAY10580: PTGER3 (cellular pActivity 5.7); PTGER2 (cellular pActivity 5.52); PTGER4 (cellular pActivity 7.46)
PD241204: PTGER3 (cellular pActivity 6.7)
Aganepag: PTGER3 (cellular pActivity 7.92); PTGDR (cellular pActivity 6.53); PTGER2 (cellular pActivity 8.8)
PD241242: PTGER3 (cellular pActivity 8.5)
PD242870: PTGER3 (cellular pActivity 8.9)
ONO-AP-324: PTGER3 (partial agonist; biochemical pActivity 7.96)
L-161,982 (EP4A): PTGER4 (agonist, antagonist; biochemical pActivity 7.6)
BERAPROST: PTGER4 (agonist; biochemical pActivity 5.14); PTGIR (agonist; biochemical pActivity 7.41); PTGER3 (agonist; biochemical pActivity 6.17)
PD046358: PTGER4 (agonist; biochemical pActivity 6.7)
dmPGE2: PTGER4 (agonist; biochemical pActivity 7.4); PTGER2 (agonist; biochemical pActivity 7.8); PTGER3 (partial agonist; biochemical pActivity 8.72)
MISOPROSTOL ACID: PTGER4 (agonist; biochemical pActivity 7.6); PTGER2 (agonist; biochemical pActivity 7.5); PTGER3 (agonist; biochemical pActivity 8.1)
PD021191: PTGER4 (agonist; biochemical pActivity 8.5)
CP734432: PTGER4 (agonist; biochemical pActivity 8.85; cellular pActivity 8.7); PTGER2 (biochemical pActivity 6.32; cellular pActivity 6.32)
TCS 2510: PTGER4 (agonist; biochemical pActivity 8.92; cellular pActivity 8.85)
PD021133: PTGER4 (agonist; biochemical pActivity 9.0)
L902688: PTGER4 (agonist; biochemical pActivity 9.42)
AH23848 (racemic): PTGER4 (antagonist; biochemical pActivity 5.0)
AH23848: PTGER4 (antagonist; biochemical pActivity 5.0); TBXA2R (antagonist; biochemical pActivity 6.2)
TG11-77: PTGER4 (antagonist; biochemical pActivity 5.28); PTGDR (antagonist; biochemical pActivity 5.14); PTGER2 (antagonist; biochemical pActivity 8.01)
GW 627368: PTGER4 (antagonist; biochemical pActivity 7.05)
BAY1316957: PTGER4 (antagonist; biochemical pActivity 7.82)
GRAPIPRANT: PTGER4 (antagonist; biochemical pActivity 7.89; cellular pActivity 7.89; drug target)
BGC201531: PTGER4 (antagonist; biochemical pActivity 7.9)
ER 819762: PTGER4 (antagonist; biochemical pActivity 8.2)
compound 47 [PMID: 35640059]: PTGER4 (antagonist; biochemical pActivity 8.3; cellular pActivity 8.34)
VORBIPIPRANT: PTGER4 (antagonist; biochemical pActivity 8.52; drug target)
ONO-AE3-208: PTGER4 (antagonist; biochemical pActivity 8.9); PTGER3 (antagonist; biochemical pActivity 7.52)
PD083540: PTGER4 (biochemical pActivity 5.54); PTGER2 (biochemical pActivity 6.42); PTGER3 (biochemical pActivity 7.89)
AMX12006: PTGER4 (biochemical pActivity 7.18; cellular pActivity 8.37)
